Organism: Homo sapiens
Source: Rat Genome Database disease ontology annotations
Evidence codes: EXP inferred from experiment

Genes annotated directly (6):
- C3 (complement C3): EXP from CTD PMID:22633222
- TF (transferrin): EXP from CTD PMID:22633222
- C1R (complement C1r): EXP from CTD PMID:22633222
- F2 (coagulation factor II, thrombin): EXP from CTD PMID:22633222
- AOC3 (amine oxidase copper containing 3): EXP from CTD PMID:22633222
- GSN (gelsolin): EXP from CTD PMID:22633222

Disease: Paratuberculosis
A chronic GASTROENTERITIS in RUMINANTS caused by MYCOBACTERIUM AVIUM SUBSPECIES PARATUBERCULOSIS.
Identifier: DOID:9003565
Synonyms: Johne's Disease; Johne Disease; Johnes Disease; Paratuberculoses
Parent terms: is a Mycobacterium Infections; is a Animal Diseases
